Pain Disorder
Homo sapiens, Enrichr library DisGeNET

Set type: genes associated with a disease
Resource: https://www.disgenet.org

Genes (29):
SEPTIN9, ATL1, ATL3, CCT5, CLTCL1, COMT, CPSF4, ELP1, GLA, IFNA2, KIF1A, MED25, MPV17, NAGLU, NGF, NTRK1, PRDM12, PRNP, RAB7A, RETREG1, SCN10A, SCN11A, SCN9A, SPTLC1, SPTLC2,
TACR1, TRPA1, TTR, WNK1
